mast cell apoptotic process (GO:0033024)
Mus musculus, miEAA, GO Annotations indirect mature

microRNAs (25):
- mmu-miR-103-3p
- mmu-miR-128-3p
- mmu-miR-135a-2-3p
- mmu-miR-137-3p
- mmu-miR-149-5p
- mmu-miR-15a-5p
- mmu-miR-17-5p
- mmu-miR-208a-5p
- mmu-miR-223-3p
- mmu-miR-24-3p
- mmu-miR-26a-5p
- mmu-miR-297b-3p
- mmu-miR-301b-3p
- mmu-miR-3095-5p
- mmu-miR-324-3p
- mmu-miR-34b-5p
- mmu-miR-466a-3p
- mmu-miR-466d-3p
- mmu-miR-466e-3p
- mmu-miR-466l-3p
- mmu-miR-467g
- mmu-miR-5101
- mmu-miR-541-5p
- mmu-miR-758-3p
- mmu-miR-9-5p
